Transcription factor: NANOG (Nanog homeobox) (part 1 of 4)
Species: Homo sapiens
Database: TFLink, small- and large-scale evidence

Targets (13965):
A1BG, AAAS, AACS, AADACL3, AADAT, AAGAB, AAK1, AAMDC, AAMP, AANAT, AAR2, AARD, AARS1, AARS2, AARSD1, AASDH, AASDHPPT, AASS, AATF, ABAT, ABCA1, ABCA3, ABCA4, ABCA5, ABCA7,
ABCB1, ABCB10, ABCB6, ABCB7, ABCB8, ABCB9, ABCC1, ABCC10, ABCC4, ABCC5, ABCC8, ABCC9, ABCD1, ABCD2, ABCD3, ABCD4, ABCE1, ABCF1, ABCF2, ABCF3, ABCG1, ABCG2, ABCG4, ABHD1, ABHD10,
ABHD11, ABHD12, ABHD12B, ABHD13, ABHD14A, ABHD14A-ACY1, ABHD14B, ABHD15, ABHD16A, ABHD17A, ABHD17B, ABHD17C, ABHD18, ABHD2, ABHD3, ABHD4, ABHD5, ABHD6, ABHD8, ABI1, ABI2, ABITRAM, ABL1, ABL2, ABLIM1,
ABLIM2, ABLIM3, ABR, ABRACL, ABRAXAS1, ABRAXAS2, ABT1, ABTB1, ABTB2, ABTB3, ACAA1, ACAA2, ACACA, ACAD10, ACAD11, ACAD8, ACAD9, ACADL, ACADM, ACADS, ACADSB, ACADVL, ACAN, ACAP2, ACAP3,
ACAT1, ACAT2, ACBD3, ACBD4, ACBD5, ACBD6, ACBD7, ACCS, ACD, ACE, ACER2, ACER3, ACHE, ACIN1, ACKR2, ACKR3, ACLY, ACO1, ACO2, ACOT11, ACOT12, ACOT13, ACOT2, ACOT7, ACOT8,
ACOX1, ACOX2, ACOX3, ACOXL, ACP1, ACP2, ACP3, ACP5, ACP6, ACP7, ACRBP, ACSBG1, ACSBG2, ACSF2, ACSF3, ACSL1, ACSL3, ACSL4, ACSL6, ACSM1, ACSM3, ACSS1, ACSS2, ACSS3, ACTA1,
ACTA2, ACTB, ACTG1, ACTL6A, ACTL6B, ACTMAP, ACTN1, ACTN2, ACTN3, ACTN4, ACTR10, ACTR1A, ACTR1B, ACTR2, ACTR3, ACTR3C, ACTR5, ACTR6, ACTR8, ACTRT3, ACVR1, ACVR1B, ACVR1C, ACVR2A, ACVR2B,
ACVRL1, ACY1, ACYP1, ACYP2, ADA, ADA2, ADAM10, ADAM11, ADAM12, ADAM15, ADAM17, ADAM19, ADAM22, ADAM23, ADAM28, ADAM29, ADAM8, ADAM9, ADAMTS1, ADAMTS10, ADAMTS12, ADAMTS14, ADAMTS15, ADAMTS16, ADAMTS17,
ADAMTS18, ADAMTS19, ADAMTS20, ADAMTS3, ADAMTS5, ADAMTS6, ADAMTS7, ADAMTS9, ADAMTSL1, ADAMTSL2, ADAMTSL3, ADAMTSL4, ADAMTSL5, ADAP1, ADAP2, ADAR, ADARB2, ADAT1, ADAT2, ADAT3, ADCK1, ADCK5, ADCY2, ADCY3, ADCY4,
ADCY5, ADCY6, ADCY7, ADCY8, ADCYAP1, ADCYAP1R1, ADD1, ADD2, ADD3, ADGB, ADGRA1, ADGRA2, ADGRA3, ADGRB1, ADGRB2, ADGRB3, ADGRD2, ADGRE3, ADGRF3, ADGRF5, ADGRG1, ADGRG6, ADGRL1, ADGRL2, ADGRL3,
ADGRL4, ADGRV1, ADH1B, ADH5, ADH6, ADHFE1, ADI1, ADIPOQ, ADIPOR1, ADIPOR2, ADISSP, ADK, ADM, ADM2, ADNP, ADNP2, ADO, ADORA1, ADORA2A, ADORA2B, ADPGK, ADPRH, ADPRM, ADPRS, ADRA1A,
ADRA1B, ADRA1D, ADRA2A, ADRA2B, ADRA2C, ADRB1, ADRM1, ADSL, ADSS1, ADSS2, AEBP1, AEBP2, AEN, AFAP1, AFAP1L1, AFDN, AFF1, AFF3, AFF4, AFG1L, AFG2A, AFG2B, AFG3L2, AFMID, AFP,
AFTPH, AGA, AGAP1, AGAP2, AGAP3, AGBL1, AGBL2, AGBL3, AGBL4, AGBL5, AGFG1, AGFG2, AGGF1, AGK, AGL, AGMAT, AGO1, AGO2, AGO3, AGO4, AGPAT1, AGPAT2, AGPAT3, AGPAT4, AGPAT5,
AGPS, AGR2, AGRN, AGTPBP1, AGTRAP, AHCTF1, AHCY, AHCYL1, AHCYL2, AHDC1, AHI1, AHNAK, AHR, AHRR, AHSA1, AHSA2P, AHSP, AICDA, AIDA, AIF1L, AIFM1, AIFM2, AIFM3, AIG1, AIMP1,
AIMP2, AIP, AIPL1, AIRE, AIRIM, AJAP1, AJUBA, AK1, AK2, AK3, AK4, AK5, AK6, AK7, AK9, AKAP1, AKAP10, AKAP11, AKAP12, AKAP13, AKAP17A, AKAP19, AKAP3, AKAP5, AKAP6,
AKAP7, AKAP8, AKAP8L, AKAP9, AKIP1, AKIRIN1, AKIRIN2, AKNA, AKR1A1, AKR1B1, AKR1C3, AKR1D1, AKR1E2, AKR7A2, AKT1, AKT1S1, AKT2, AKT3, AKTIP, ALAD, ALAS1, ALB, ALCAM, ALDH16A1, ALDH18A1,
ALDH1A1, ALDH1A2, ALDH1A3, ALDH1B1, ALDH1L1, ALDH1L2, ALDH2, ALDH3A2, ALDH3B1, ALDH3B2, ALDH4A1, ALDH5A1, ALDH6A1, ALDH7A1, ALDH9A1, ALDOA, ALDOC, ALG1, ALG10, ALG10B, ALG11, ALG12, ALG13, ALG14, ALG2,
ALG3, ALG5, ALG6, ALG8, ALG9, ALK, ALKAL1, ALKAL2, ALKBH1, ALKBH2, ALKBH3, ALKBH4, ALKBH5, ALKBH6, ALKBH7, ALKBH8, ALLC, ALMS1, ALOX12, ALOX12B, ALOX15, ALOXE3, ALPK1, ALPK2, ALPL,
ALS2, ALS2CL, ALX1, ALX4, ALYREF, AMACR, AMBRA1, AMD1, AMDHD1, AMDHD2, AMER1, AMER3, AMFR, AMIGO2, AMIGO3, AMN1, AMOT, AMOTL1, AMOTL2, AMPD2, AMPD3, AMPH, AMT, AMTN, AMZ1,
AMZ2, ANAPC1, ANAPC10, ANAPC11, ANAPC13, ANAPC15, ANAPC16, ANAPC2, ANAPC4, ANAPC5, ANAPC7, ANG, ANGEL1, ANGEL2, ANGPT1, ANGPTL1, ANGPTL2, ANK1, ANK2, ANK3, ANKAR, ANKDD1A, ANKDD1B, ANKEF1, ANKFY1,
ANKH, ANKHD1, ANKHD1-EIF4EBP3, ANKIB1, ANKK1, ANKLE2, ANKMY1, ANKMY2, ANKRA2, ANKRD1, ANKRD10, ANKRD11, ANKRD12, ANKRD13A, ANKRD13B, ANKRD13C, ANKRD13C-DT, ANKRD13D, ANKRD16, ANKRD17, ANKRD18A, ANKRD18B, ANKRD20A4P, ANKRD23, ANKRD24,
ANKRD26, ANKRD27, ANKRD28, ANKRD29, ANKRD31, ANKRD33, ANKRD33B, ANKRD34A, ANKRD34B, ANKRD35, ANKRD36B, ANKRD37, ANKRD39, ANKRD40, ANKRD42, ANKRD44, ANKRD46, ANKRD49, ANKRD50, ANKRD52, ANKRD53, ANKRD54, ANKRD6, ANKRD60, ANKRD63,
ANKRD65, ANKRD7, ANKRD9, ANKS1A, ANKS1B, ANKS3, ANKS6, ANKUB1, ANKZF1, ANLN, ANO1, ANO10, ANO2, ANO3, ANO4, ANO5, ANO6, ANO7, ANO8, ANO9, ANOS1, ANP32A, ANP32B, ANP32E, ANPEP,
ANTKMT, ANTXR1, ANTXR2, ANTXRL, ANXA1, ANXA11, ANXA2, ANXA2R, ANXA3, ANXA4, ANXA5, ANXA6, ANXA7, ANXA9, AOAH, AOC2, AOPEP, AOX1, AP1AR, AP1G1, AP1M1, AP1M2, AP1S1, AP1S2, AP1S3,
AP2A1, AP2A2, AP2B1, AP2M1, AP2S1, AP3B1, AP3B2, AP3D1, AP3M1, AP3M2, AP3S1, AP3S2, AP4B1, AP4E1, AP4M1, AP4S1, AP5B1, AP5M1, AP5S1, AP5Z1, APAF1, APBA1, APBA2, APBA3, APBB1,
APBB1IP, APBB2, APBB3, APC, APC2, APCDD1, APEH, APELA, APEX1, APEX2, APH1A, APH1B, API5, APIP, APLF, APLN, APLNR, APLP1, APLP2, APMAP, APOB, APOBEC3B, APOBEC3F, APOBEC3G, APOBEC3H,
APOC3, APOE, APOL1, APOL2, APOLD1, APOO, APP, APPBP2, APPL1, APPL2, APRT, APTX, AQP11, AQP3, AQP4, AQP5, AQR, ARAF, ARAP1, ARAP2, ARAP3, ARB2A, ARC, ARCN1, AREG,
AREL1, ARF1, ARF3, ARF4, ARF5, ARF6, ARFGAP1, ARFGAP2, ARFGAP3, ARFGEF1, ARFGEF2, ARFGEF3, ARFIP1, ARFIP2, ARFRP1, ARG1, ARG2, ARGFX, ARGLU1, ARHGAP1, ARHGAP10, ARHGAP11A, ARHGAP11B, ARHGAP12, ARHGAP18,
ARHGAP19, ARHGAP20, ARHGAP21, ARHGAP22, ARHGAP24, ARHGAP25, ARHGAP26, ARHGAP27, ARHGAP28, ARHGAP29, ARHGAP31, ARHGAP32, ARHGAP33, ARHGAP40, ARHGAP42, ARHGAP44, ARHGAP45, ARHGAP5, ARHGAP6, ARHGAP8, ARHGAP9, ARHGDIA, ARHGDIB, ARHGEF1, ARHGEF10,
ARHGEF11, ARHGEF12, ARHGEF15, ARHGEF16, ARHGEF17, ARHGEF18, ARHGEF19, ARHGEF2, ARHGEF25, ARHGEF26, ARHGEF28, ARHGEF3, ARHGEF33, ARHGEF37, ARHGEF38, ARHGEF39, ARHGEF4, ARHGEF40, ARHGEF6, ARHGEF7, ARHGEF9, ARID1A, ARID1B, ARID2, ARID3A,
ARID3B, ARID4A, ARID4B, ARID5A, ARID5B, ARIH1, ARIH2, ARIH2OS, ARK2C, ARK2N, ARL1, ARL10, ARL11, ARL13B, ARL14EP, ARL14EPL, ARL15, ARL16, ARL2, ARL2-SNX15, ARL2BP, ARL3, ARL4A, ARL4C, ARL4D,
ARL5A, ARL5B, ARL5C, ARL6, ARL6IP1, ARL6IP4, ARL6IP5, ARL6IP6, ARL8A, ARL8B, ARLN, ARMC1, ARMC10, ARMC2, ARMC3, ARMC5, ARMC6, ARMC7, ARMC8, ARMC9, ARMCX1, ARMCX2, ARMCX4, ARMCX5, ARMCX6,
ARMH1, ARMH2, ARMH3, ARMH4, ARNT, ARNT2, ARPC1A, ARPC1B, ARPC2, ARPC3, ARPC4, ARPC4-TTLL3, ARPC5, ARPC5L, ARPIN, ARPIN-AP3S2, ARPP19, ARPP21, ARRB1, ARRB2, ARRDC1, ARRDC2, ARRDC3, ARRDC4, ARSD,
ARSG, ARSI, ARSJ, ARSK, ARSL, ART3, ART5, ARTN, ARV1, ARVCF, ARX, AS3MT, ASAH1, ASAH2B, ASAP1, ASAP2, ASAP3, ASB1, ASB3, ASB4, ASB5, ASB6, ASB7, ASB8, ASCC1,
ASCC2, ASCC3, ASCL1, ASCL2, ASDURF, ASF1A, ASF1B, ASGR1, ASH1L, ASH2L, ASIC1, ASIC2, ASIC3, ASIP, ASL, ASMTL, ASNS, ASNSD1, ASPH, ASPHD1, ASPHD2, ASPM, ASPSCR1, ASRGL1, ASS1,
ASTE1, ASTL, ASTN1, ASTN2, ASXL1, ASXL2, ASXL3, ATAD1, ATAD2, ATAD2B, ATAD3A, ATAD3B, ATAD5, ATAT1, ATCAY, ATE1, ATF1, ATF2, ATF3, ATF4, ATF6, ATF6B, ATF7, ATF7-NPFF, ATF7IP,
ATF7IP2, ATG10, ATG101, ATG12, ATG13, ATG14, ATG16L1, ATG16L2, ATG2A, ATG2B, ATG3, ATG4A, ATG4B, ATG4C, ATG4D, ATG5, ATG7, ATG9A, ATG9B, ATIC, ATL1, ATL2, ATL3, ATM, ATMIN,
ATN1, ATOH1, ATOSA, ATOSB, ATOX1, ATP10A, ATP10B, ATP10D, ATP11A, ATP11C, ATP12A, ATP13A1, ATP13A2, ATP13A3, ATP13A4, ATP1A1, ATP1A3, ATP1B1, ATP1B2, ATP1B3, ATP23, ATP2A2, ATP2A3, ATP2B1, ATP2B4,
ATP2C1, ATP2C2, ATP4A, ATP5F1A, ATP5F1B, ATP5F1C, ATP5F1D, ATP5F1E, ATP5IF1, ATP5MC1, ATP5MC2, ATP5MC3, ATP5ME, ATP5MF, ATP5MF-PTCD1, ATP5MK, ATP5PB, ATP5PD, ATP5PF, ATP5PO, ATP6AP1, ATP6AP1L, ATP6AP2, ATP6V0A1, ATP6V0A2,
ATP6V0A4, ATP6V0B, ATP6V0C, ATP6V0D1, ATP6V0D2, ATP6V0E1, ATP6V0E2, ATP6V1A, ATP6V1B2, ATP6V1C1, ATP6V1C2, ATP6V1D, ATP6V1E1, ATP6V1E2, ATP6V1F, ATP6V1G1, ATP6V1G2, ATP6V1G2-DDX39B, ATP6V1H, ATP7A, ATP7B, ATP8A1, ATP8A2, ATP8B1, ATP8B2,
ATP8B3, ATP8B4, ATP9B, ATPAF1, ATPAF2, ATPSCKMT, ATR, ATRAID, ATRIP, ATRN, ATRNL1, ATRX, ATXN1, ATXN10, ATXN1L, ATXN2, ATXN2L, ATXN3, ATXN7, ATXN7L1, ATXN7L2, ATXN7L3, ATXN7L3B, AUH, AUNIP,
AUP1, AURKA, AURKAIP1, AURKC, AUTS2, AVEN, AVL9, AVPI1, AVPR1A, AVPR1B, AXDND1, AXIN1, AXIN2, AXL, AZI2, AZIN1, AZIN2, B2M, B3GALNT1, B3GALNT2, B3GALT4, B3GALT5, B3GALT6, B3GAT1, B3GAT2,
B3GAT3, B3GLCT, B3GNT2, B3GNT3, B3GNT4, B3GNT5, B3GNT7, B4GALNT1, B4GALNT2, B4GALNT3, B4GALT1, B4GALT3, B4GALT4, B4GALT5, B4GALT6, B4GALT7, B9D1, B9D2, BAALC, BAAT, BABAM1, BACE1, BACE2, BACH1, BACH2,
BAD, BAG1, BAG2, BAG3, BAG4, BAG5, BAG6, BAHCC1, BAHD1, BAIAP2L1, BAK1, BAMBI, BANF1, BANF2, BANK1, BANP, BAP1, BAP18, BARD1, BARHL1, BARHL2, BARX2, BASP1, BATF2, BATF3,
BAX, BAZ1A, BAZ1B, BAZ2A, BAZ2B, BBC3, BBIP1, BBLN, BBOF1, BBS1, BBS10, BBS12, BBS2, BBS4, BBS5, BBS7, BBS9, BBX, BCAM, BCAN, BCAP29, BCAP31, BCAR1, BCAR3, BCAS2,
BCAS3, BCAS4, BCAT1, BCAT2, BCCIP, BCDIN3D, BCKDHA, BCKDHB, BCKDK, BCL10, BCL11A, BCL11B, BCL2, BCL2L1, BCL2L10, BCL2L11, BCL2L12, BCL2L13, BCL2L2, BCL3, BCL6, BCL6B, BCL7A, BCL7B, BCL7C,
BCL9, BCL9L, BCLAF1, BCO1, BCO2, BCOR, BCORL1, BCS1L, BDH1, BDH2, BDKRB1, BDKRB2, BDNF, BDP1, BECN1, BEGAIN, BEND3, BEND4, BEND5, BEND6, BEND7, BEST3, BET1, BET1L, BEX1,
BEX2, BEX3, BEX4, BEX5, BFAR, BFSP1, BFSP2, BHLHA15, BHLHA9, BHLHE22, BHLHE23, BHLHE40, BHLHE41, BICC1, BICD1, BICD2, BICDL1, BICDL2, BICRA, BICRAL, BIK, BIN1, BIN3, BIRC2, BIRC3,
BIRC5, BIRC6, BIRC7, BIVM, BIVM-ERCC5, BKGD, BLACE, BLCAP, BLM, BLMH, BLNK, BLOC1S1, BLOC1S2, BLOC1S3, BLOC1S4, BLOC1S5, BLOC1S5-TXNDC5, BLOC1S6, BLTP1, BLTP2, BLTP3A, BLTP3B, BLVRA, BLVRB, BLZF1,
BMAL1, BMAL2, BMF, BMI1, BMP1, BMP2K, BMP3, BMP4, BMP5, BMP6, BMP7, BMP8A, BMP8B, BMPER, BMPR1A, BMPR1B, BMPR2, BMS1, BNC1, BNC2, BNIP1, BNIP2, BNIP3, BNIP3L, BNIPL,
BOC, BOD1, BOD1L1, BOLA1, BOLA3, BOLL, BOP1, BORA, BORCS5, BORCS7, BORCS7-ASMT, BORCS8, BPGM, BPHL, BPNT1, BPTF, BRAF, BRAP, BRAT1, BRCA1, BRCA2, BRCC3, BRD1, BRD10, BRD2,
BRD3, BRD3OS, BRD8, BRD9, BRF1, BRF2, BRI3, BRI3BP, BRINP1, BRINP2, BRINP3, BRIP1, BRIX1, BRK1, BRME1, BRMS1, BRMS1L, BROX, BRPF1, BRPF3, BRSK1, BRSK2, BRWD1, BRWD3, BSCL2,
BSDC1, BSG, BSN, BSND, BSPRY, BST1, BST2, BSX, BTAF1, BTBD1, BTBD10, BTBD17, BTBD18, BTBD19, BTBD2, BTBD3, BTBD6, BTBD7, BTBD8, BTBD9, BTD, BTF3, BTF3L4, BTG1, BTG2,
BTG3, BTG4, BTK, BTN3A1, BTNL8, BTRC, BUB1, BUB1B, BUB3, BUD13, BUD23, BUD31, BYSL, BZW1, BZW2, C10orf143, C10orf53, C10orf55, C10orf90, C11orf24, C11orf52, C11orf65, C11orf68, C11orf71, C11orf87,
C11orf91, C11orf96, C11orf97, C11orf98, C12orf42, C12orf43, C12orf56, C12orf57, C12orf60, C12orf76, C14orf119, C14orf132, C14orf39, C14orf93, C15orf40, C15orf61, C16orf46, C16orf86, C16orf89, C16orf95, C17orf100, C17orf107, C17orf113, C17orf58, C17orf67,
C17orf75, C18orf21, C18orf32, C18orf54, C19orf12, C19orf25, C19orf38, C19orf44, C19orf47, C19orf48P, C19orf53, C19orf67, C19orf73, C19orf81, C19orf85, C1D, C1GALT1, C1GALT1C1, C1GALT1C1L, C1orf105, C1orf116, C1orf122, C1orf159, C1orf167, C1orf174,
C1orf198, C1orf21, C1orf216, C1orf232, C1orf35, C1orf50, C1orf52, C1orf53, C1orf54, C1orf56, C1orf74, C1orf87, C1orf94, C1QBP, C1QL1, C1QL2, C1QL3, C1QL4, C1QTNF12, C1QTNF2, C1QTNF3, C1QTNF6, C1QTNF9B, C1R, C1RL,
C1S, C2, C20orf203, C20orf204, C20orf96, C21orf58, C21orf91, C22orf31, C22orf39, C22orf46P, C2CD2, C2CD2L, C2CD3, C2CD4A, C2CD4B, C2CD4C, C2CD5, C2orf15, C2orf42, C2orf68, C2orf69, C2orf76, C2orf81, C2orf92, C3orf38,
C3orf49, C3orf52, C3orf70, C3orf80, C4orf33, C4orf36, C4orf46, C4orf50, C5AR1, C5orf15, C5orf22, C5orf24, C5orf34, C5orf47, C5orf52, C5orf63, C5orf67, C6, C6orf118, C6orf120, C6orf132, C6orf136, C6orf141, C6orf47, C6orf52,
C6orf58, C6orf62, C6orf89, C7, C7orf25, C7orf33, C7orf57, C8G, C8orf44, C8orf48, C8orf58, C8orf74, C8orf76, C8orf82, C8orf88, C9, C9orf40, C9orf43, C9orf72, C9orf78, C9orf85, CA11, CA12, CA13, CA14,
CA2, CA4, CA5B, CA6, CA8, CAAP1, CAB39, CAB39L, CABCOCO1, CABIN1, CABLES1, CABLES2, CABP1, CABP4, CABYR, CACFD1, CACHD1, CACNA1A, CACNA1C, CACNA1D, CACNA1F, CACNA1G, CACNA1H, CACNA2D1, CACNA2D3,
CACNA2D4, CACNB1, CACNB2, CACNB3, CACNB4, CACNG2, CACNG5, CACNG7, CACNG8, CACTIN, CACUL1, CACYBP, CAD, CADM1, CADM2, CADM3, CADPS, CADPS2, CAGE1, CALB1, CALB2, CALCA, CALCB, CALCOCO1, CALCOCO2,
CALCR, CALCRL, CALD1, CALHM2, CALHM4, CALHM5, CALHM6, CALM1, CALM2, CALM3, CALR, CALR3, CALU, CAMK1D, CAMK2B, CAMK2D, CAMK2G, CAMK2N1, CAMK2N2, CAMK4, CAMKK2, CAMKMT, CAMKV, CAMLG, CAMSAP1,
CAMSAP2, CAMSAP3, CAMTA1, CAMTA2, CAND1, CAND2, CANT1, CANX, CAP1, CAP2, CAPG, CAPN1, CAPN10, CAPN12, CAPN13, CAPN14, CAPN15, CAPN2, CAPN5, CAPN7, CAPNS1, CAPRIN1, CAPRIN2, CAPS2, CAPSL,
CAPZA1, CAPZA2, CAPZB, CARD10, CARD19, CARD8, CARF, CARHSP1, CARINH, CARM1, CARMIL1, CARMIL2, CARMIL3, CARNMT1, CARNS1, CARS1, CARS2, CARTPT, CASC3, CASD1, CASK, CASKIN2, CASP10, CASP2, CASP3,
CASP4, CASP6, CASP7, CASP8, CASP9, CAST, CASTOR1, CASTOR3P, CASZ1, CAT, CATSPER4, CATSPERD, CATSPERE, CATSPERG, CATSPERQ, CATSPERT, CATSPERZ, CAV1, CAV3, CAVIN1, CAVIN3, CBFA2T2, CBFB, CBL, CBLB,
CBLC, CBLIF, CBLL1, CBLN1, CBR1, CBR4, CBX1, CBX2, CBX3, CBX4, CBX5, CBX6, CBX7, CBX8, CBY1, CBY2, CC2D1A, CC2D1B, CC2D2A, CC2D2B, CCAR1, CCAR2, CCBE1, CCDC102A, CCDC102B,
CCDC106, CCDC107, CCDC110, CCDC112, CCDC117, CCDC12, CCDC120, CCDC121, CCDC122, CCDC124, CCDC126, CCDC127, CCDC13, CCDC134, CCDC136, CCDC137, CCDC138, CCDC14, CCDC140, CCDC141, CCDC142, CCDC146, CCDC148, CCDC149, CCDC15,
CCDC150, CCDC152, CCDC157, CCDC159, CCDC163, CCDC167, CCDC169, CCDC170, CCDC171, CCDC172, CCDC174, CCDC175, CCDC178, CCDC18, CCDC180, CCDC181, CCDC184, CCDC186, CCDC187, CCDC191, CCDC192, CCDC194, CCDC197, CCDC198, CCDC24,
CCDC25, CCDC28A, CCDC28A-AS1, CCDC28B, CCDC3, CCDC30, CCDC32, CCDC33, CCDC34, CCDC38, CCDC39, CCDC40, CCDC42, CCDC43, CCDC47, CCDC50, CCDC51, CCDC57, CCDC59, CCDC6, CCDC60, CCDC61, CCDC62, CCDC63, CCDC66,
CCDC68, CCDC69, CCDC7, CCDC71L, CCDC77, CCDC78, CCDC8, CCDC80, CCDC81, CCDC82, CCDC83, CCDC85A, CCDC85B, CCDC85C, CCDC86, CCDC87, CCDC88A, CCDC88B, CCDC88C, CCDC9, CCDC90B, CCDC91, CCDC92, CCDC93, CCDC97,
CCER1, CCHCR1, CCK, CCL2, CCL25, CCL27, CCM2L, CCN1, CCN2, CCN3, CCNA2, CCNB1, CCNB1IP1, CCNB2, CCNC, CCND1, CCND2, CCND3, CCNDBP1, CCNE1, CCNE2, CCNF, CCNG1, CCNG2, CCNH,
CCNI, CCNI2, CCNJ, CCNJL, CCNK, CCNL1, CCNL2, CCNO, CCNT1, CCNT2, CCNY, CCNYL1, CCP110, CCPG1, CCR10, CCR3, CCR7, CCS, CCSAP, CCSER1, CCSER2, CCT2, CCT3, CCT4, CCT5,
CCT6A, CCT6B, CCT7, CCT8, CCZ1B, CD109, CD151, CD164, CD1D, CD200R1L, CD209, CD244, CD247, CD248, CD274, CD276, CD2AP, CD2BP2, CD300A, CD300LB, CD300LG, CD302, CD320, CD37, CD4,
CD40, CD46, CD55, CD58, CD59, CD6, CD68, CD70, CD72, CD74, CD8A, CD9, CD99, CD99L2, CDADC1, CDC123, CDC14A, CDC14B, CDC16, CDC20, CDC20B, CDC23, CDC25A, CDC25B, CDC25C,
CDC26, CDC27, CDC34, CDC37, CDC37L1, CDC40, CDC42, CDC42BPA, CDC42BPB, CDC42BPG, CDC42EP1, CDC42EP2, CDC42EP3, CDC42EP4, CDC42SE1, CDC42SE2, CDC45, CDC50A, CDC5L, CDC6, CDC7, CDC73, CDCA2, CDCA3, CDCA4,
CDCA5, CDCA7, CDCA7L, CDCA8, CDCP1, CDCP2, CDH1, CDH10, CDH11, CDH12, CDH15, CDH18, CDH2, CDH20, CDH23, CDH24, CDH26, CDH3, CDH4, CDH5, CDH6, CDH7, CDH8, CDH9, CDHR1,
CDHR2, CDHR3, CDIN1, CDIP1, CDIPT, CDK1, CDK10, CDK11A, CDK11B, CDK12, CDK13, CDK14, CDK17, CDK18, CDK19, CDK2, CDK20, CDK2AP1, CDK2AP2, CDK3, CDK4, CDK5, CDK5R1, CDK5R2, CDK5RAP1,
CDK5RAP2, CDK5RAP3, CDK6, CDK7, CDK8, CDK9, CDKAL1, CDKL1, CDKL2, CDKL3, CDKL4, CDKL5, CDKN1A, CDKN1B, CDKN1C, CDKN2A, CDKN2AIP, CDKN2B, CDKN2C, CDKN2D, CDKN3, CDNF, CDON, CDPF1, CDR2,
CDR2L, CDS1, CDS2, CDT1, CDV3, CDX1, CDX2, CDX4, CDYL, CDYL2, CEACAM1, CEACAM21, CEACAM7, CEBPA, CEBPB, CEBPD, CEBPE, CEBPG, CEBPZ, CEBPZOS, CECR2, CEL, CELF1, CELF2, CELF3,
CELF4, CELF5, CELF6, CELSR1, CELSR2, CELSR3, CEMIP, CEMIP2, CEMP1, CENATAC, CEND1, CENPA, CENPBD1P, CENPC, CENPE, CENPF, CENPH, CENPI, CENPK, CENPL, CENPM, CENPN, CENPO, CENPP, CENPQ,
CENPS, CENPS-CORT, CENPT, CENPU, CENPVL3, CENPW, CENPX, CEP104, CEP112, CEP120, CEP126, CEP128, CEP131, CEP135, CEP15, CEP152, CEP164, CEP170, CEP170B, CEP19, CEP192, CEP20, CEP250, CEP290, CEP295,
CEP350, CEP41, CEP43, CEP44, CEP55, CEP57, CEP57L1, CEP63, CEP68, CEP70, CEP76, CEP78, CEP83, CEP85, CEP85L, CEP89, CEP95, CEP97, CEPT1, CER1, CERK, CERKL, CERS2, CERS4, CERS5,
CERS6, CERT1, CES2, CES3, CETN2, CETN3, CFAP100, CFAP119, CFAP144, CFAP157, CFAP161, CFAP184, CFAP20, CFAP206, CFAP20DC, CFAP210, CFAP221, CFAP251, CFAP263, CFAP276, CFAP298, CFAP298-TCP10L, CFAP300, CFAP36, CFAP410,
CFAP418, CFAP43, CFAP45, CFAP46, CFAP52, CFAP53, CFAP54, CFAP57, CFAP58, CFAP61, CFAP65, CFAP68, CFAP69, CFAP70, CFAP73, CFAP74, CFAP77, CFAP90, CFAP91, CFAP95, CFAP96, CFAP97, CFAP97D1, CFAP99, CFDP1,
CFL1, CFL2, CFLAR, CFTR, CGA, CGB1, CGB3, CGB7, CGGBP1, CGN, CGREF1, CGRRF1, CH25H, CHAC1, CHAC2, CHAD, CHAF1A, CHAF1B, CHAMP1, CHAT, CHCHD1, CHCHD10, CHCHD2, CHCHD3, CHCHD4,
CHCHD5, CHCHD6, CHCHD7, CHCT1, CHD1, CHD1L, CHD2, CHD3, CHD4, CHD5, CHD6, CHD7, CHD8, CHD9, CHDH, CHEK1, CHEK2, CHERP, CHFR, CHGB, CHIC1, CHIC2, CHID1, CHIT1, CHKA,
CHKB, CHKB-CPT1B, CHLSN, CHM, CHML, CHMP1A, CHMP1B, CHMP2A, CHMP2B, CHMP3, CHMP4A, CHMP4B, CHMP4C, CHMP5, CHMP6, CHMP7, CHN1, CHN2, CHODL, CHORDC1, CHP1, CHPF, CHPF2, CHPT1, CHRAC1,
CHRDL1, CHRDL2, CHRM2, CHRM3, CHRNA1, CHRNA2, CHRNA4, CHRNA5, CHRNA6, CHRNA7, CHRNA9, CHRNB1, CHRNB2, CHRNB4, CHRND, CHRNE, CHST1, CHST10, CHST11, CHST12, CHST13, CHST15, CHST2, CHST3, CHST4,
CHST6, CHST7, CHST8, CHST9, CHSY1, CHSY3, CHTF8, CHTOP, CHUK, CHURC1, CHURC1-FNTB, CIAO1, CIAO2A, CIAO2B, CIAO3, CIAPIN1, CIART, CIB1, CIB2, CIBAR1, CIC, CIDEA, CIDEB, CILK1, CILP2,
CIMAP3, CIMIP1, CIMIP2C, CIMIP5, CIMIP6, CINP, CIP2A, CIPC, CIRBP, CIRSR, CISD1, CISD2, CISD3, CISH, CIT, CITED1, CITED2, CITED4, CIZ1, CKAP2, CKAP2L, CKAP5, CKB, CKLF, CKLF-CMTM1,
CKM, CKS1B, CKS2, CLASP1, CLASP2, CLASRP, CLBA1, CLCC1, CLCF1, CLCN2, CLCN3, CLCN4, CLCN5, CLCN6, CLCN7, CLCNKA, CLCNKB, CLDN1, CLDN10, CLDN11, CLDN12, CLDN16, CLDN19, CLDN2, CLDN23,
CLDN3, CLDN4, CLDN5, CLDN6, CLDN7, CLDN8, CLDND1, CLDND2, CLEC11A, CLEC12B, CLEC14A, CLEC16A, CLEC1A, CLEC2A, CLEC2D, CLEC6A, CLEC7A, CLGN, CLHC1, CLIC1, CLIC4, CLIC6, CLINT1, CLIP1, CLIP2,
CLK1, CLK2, CLK3, CLK4, CLMB, CLMN, CLMP, CLN3, CLN5, CLN6, CLN8, CLNK, CLNS1A, CLOCK, CLP1, CLPB, CLPP, CLPSL2, CLPTM1, CLPTM1L, CLPX, CLSPN, CLSTN2, CLSTN3, CLTA,
CLTB, CLTC, CLTCL1, CLU, CLUH, CLUL1, CLVS1, CLVS2, CLXN, CLYBL, CMAS, CMC1, CMC2, CMKLR1, CMKLR2, CMPK1, CMSS1, CMTM2, CMTM3, CMTM4, CMTM6, CMTM7, CMTM8, CMTR1, CMTR2,
CMYA5, CNBD2, CNBP, CNDP2, CNEP1R1, CNGA1, CNGA4, CNGB1, CNGB3, CNIH1, CNIH2, CNIH3, CNIH4, CNKSR1, CNKSR2, CNKSR3, CNMD, CNN2, CNN3, CNNM2, CNNM3, CNNM4, CNOT1, CNOT10, CNOT11,
CNOT12, CNOT2, CNOT3, CNOT4, CNOT6, CNOT6L, CNOT7, CNOT8, CNOT9, CNP, CNPPD1, CNPY1, CNPY2, CNPY4, CNR1, CNR2, CNST, CNTD1, CNTFR, CNTLN, CNTN1, CNTN2, CNTN4, CNTN5, CNTNAP1,
CNTNAP2, CNTNAP4, CNTNAP5, CNTRL, CNTROB, COA1, COA3, COA4, COA5, COA6, COA7, COA8, COASY, COBL, COBLL1, COCH, COG1, COG2, COG3, COG4, COG5, COG6, COG7, COG8, COIL,
COL11A1, COL11A2, COL12A1, COL13A1, COL14A1, COL16A1, COL17A1, COL18A1, COL19A1, COL1A1, COL1A2, COL22A1, COL23A1, COL24A1, COL25A1, COL26A1, COL27A1, COL2A1, COL4A1, COL4A2, COL4A3, COL4A4, COL4A5, COL4A6, COL5A1,
COL5A3, COL6A2, COL6A3, COL6A5, COL7A1, COL8A1, COL9A1, COL9A2, COL9A3, COLEC11, COLEC12, COLGALT1, COMMD1, COMMD10, COMMD2, COMMD3, COMMD3-BMI1, COMMD4, COMMD5, COMMD6, COMMD7, COMMD8, COMMD9, COMT, COMTD1,
COP1, COPA, COPB1, COPB2, COPE, COPG1, COPG2, COPRS, COPS2, COPS3, COPS4, COPS5, COPS6, COPS7A, COPS7B, COPS8, COPS9, COPZ1, COQ10B, COQ3, COQ4, COQ5, COQ6, COQ7, COQ8A,
COQ8B, COQ9, CORIN, CORO1A, CORO1B, CORO1C, CORO2A, CORO2B, CORO6, CORO7, CORO7-PAM16, COTL1, COX10, COX11, COX14, COX15, COX16, COX17, COX18, COX19, COX20, COX4I1, COX4I2, COX5A, COX5B,
COX6A1, COX6A2, COX6B1, COX7A2, COX7A2L, COX7B, COX7C, COX8A, COXFA4, COXFA4L2, COXFA4L3, CP, CPA2, CPAP, CPD, CPE, CPEB1, CPEB2, CPEB3, CPEB4, CPED1, CPLANE1, CPLANE2, CPLX2, CPM,
CPNE1, CPNE2, CPNE4, CPNE5, CPNE7, CPNE8, CPNE9, CPOX, CPPED1, CPQ, CPS1, CPSF1, CPSF2, CPSF3, CPSF4, CPSF4L, CPSF6, CPSF7, CPT1A, CPT1C, CPT2, CPTP, CPVL, CPXM1, CPZ,
CR1L, CR2, CRABP1, CRABP2, CRACD, CRACDL, CRACR2A, CRACR2B, CRADD, CRAMP1, CRAT, CRB2, CRB3, CRBN, CRCP, CREB1, CREB3, CREB3L1, CREB3L2, CREB3L4, CREB5, CREBBP, CREBL2, CREBRF, CREBZF,
CREG1, CREG2, CRELD1, CRELD2, CREM, CRHR1, CRHR2, CRIM1, CRIP2, CRIP3, CRIPAK, CRIPT, CRIPTO, CRISP2, CRISPLD1, CRISPLD2, CRK, CRKL, CRLF1, CRLF3, CRLS1, CRMP1, CRNKL1, CROCC, CROT,
CRPPA, CRTAC1, CRTAP, CRTC1, CRTC2, CRTC3, CRX, CRY1, CRYBA1, CRYBA2, CRYBG1, CRYBG2, CRYBG3, CRYGD, CRYGN, CRYGS, CRYL1, CRYM, CRYZ, CRYZL1, CS, CSAD, CSDE1, CSE1L, CSF2RA,
CSF2RB, CSGALNACT1, CSGALNACT2, CSK, CSKMT, CSMD1, CSMD2, CSMD3, CSNK1A1, CSNK1A1L, CSNK1D, CSNK1E, CSNK1G1, CSNK1G2, CSNK1G3, CSNK2A1, CSNK2A2, CSNK2B, CSPG4, CSPP1, CSRNP1, CSRNP2, CSRNP3, CSRP2, CST3,
CST9, CSTB, CSTF1, CSTF2T, CSTF3, CSTPP1, CT62, CTBP2, CTBS, CTC1, CTCF, CTDNEP1, CTDP1, CTDSP1, CTDSP2, CTDSPL2, CTF1, CTH, CTHRC1, CTIF, CTNNA1, CTNNA2, CTNNA3, CTNNAL1, CTNNB1,
CTNNBIP1, CTNNBL1, CTNND1, CTNND2, CTNS, CTPS1, CTPS2, CTR9, CTRB2, CTSA, CTSB, CTSC, CTSD, CTSF, CTSH, CTSK, CTSV, CTSZ, CTTN, CTTNBP2, CTTNBP2NL, CTU1, CTU2, CTXN2, CTXN3,
CTXND1, CUEDC1, CUEDC2, CUL1, CUL2, CUL3, CUL4A, CUL4B, CUL5, CUL7, CUL9, CUTA, CUTC, CUX1, CUX2, CUZD1, CWC15, CWC22, CWC25, CWC27, CWF19L1, CWF19L2, CWH43, CX3CL1, CXADR,
CXCL1, CXCL12, CXCL13, CXCL14, CXCL16, CXCL2, CXCL3, CXCL6, CXCL8, CXCR1, CXCR4, CXCR6, CXorf38, CXorf58, CXXC1, CXXC4, CXXC5, CYB561, CYB561A3, CYB561D1, CYB561D2, CYB5A, CYB5B, CYB5D1, CYB5D2,
CYB5R1, CYB5R2, CYB5R3, CYB5R4, CYB5R5, CYBA, CYBC1, CYBRD1, CYC1, CYCS, CYFIP2, CYLD, CYP11A1, CYP1A1, CYP1B1, CYP20A1, CYP24A1, CYP26A1, CYP26B1, CYP26C1, CYP27A1, CYP27B1, CYP27C1, CYP2B6, CYP2C18,
CYP2E1, CYP2J2, CYP2R1, CYP2S1, CYP2U1, CYP39A1, CYP3A43, CYP46A1, CYP4A11, CYP4B1, CYP4F22, CYP4V2, CYP51A1, CYREN, CYRIA, CYRIB, CYSLTR1, CYSLTR2, CYSRT1, CYSTM1, CYTH1, CYTH2, CYTH3, CYTIP, CYTL1,
CYYR1, CZIB, D2HGDH, DAAM1, DAAM2, DAB1, DAB2, DAB2IP, DACH1, DACH2, DACT1, DACT2, DACT3, DAD1, DAG1, DAGLA, DAGLB, DALRD3, DAO, DAOA, DAP, DAP3, DAPK1, DAPK2, DAPK3,
DAPP1, DARS2, DAW1, DAXX, DAZAP1, DAZAP2, DAZL, DBF4, DBF4B, DBI, DBN1, DBNDD1, DBNDD2, DBNL, DBP, DBR1, DBT, DBX1, DCAF1, DCAF10, DCAF11, DCAF12, DCAF12L1, DCAF13, DCAF15,
DCAF16, DCAF17, DCAF4, DCAF5, DCAF6, DCAF7, DCAF8, DCAKD, DCBLD2, DCDC2, DCDC2C, DCHS1, DCHS2, DCK, DCLK1, DCLK2, DCLRE1A, DCLRE1B, DCLRE1C, DCN, DCP1A, DCP1B, DCP2, DCPH1, DCTD,
DCTN1, DCTN2, DCTN3, DCTN4, DCTN5, DCTN6, DCTPP1, DCUN1D2, DCUN1D3, DCUN1D4, DCUN1D5, DCX, DCXR, DDA1, DDAH1, DDAH2, DDB1, DDB2, DDHD1, DDHD2, DDI2, DDIAS, DDIT3, DDIT4, DDIT4L,
DDO, DDOST, DDR1, DDRGK1, DDX1, DDX10, DDX11, DDX17, DDX18, DDX19A, DDX19B, DDX21, DDX23, DDX25, DDX27, DDX28, DDX31, DDX39B, DDX3X, DDX3Y, DDX41, DDX42, DDX46, DDX47, DDX49,
DDX5, DDX50, DDX51, DDX52, DDX54, DDX55, DDX56, DDX59, DDX6, DDX60, DDX60L, DECR1, DECR2, DEDD, DEDD2, DEF6, DEFB121, DEGS1, DEGS2, DELE1, DELEC1, DEMA1, DENND10, DENND1A, DENND1B,
DENND2A, DENND2B, DENND2C, DENND2D, DENND3, DENND4A, DENND4B, DENND4C, DENND5A, DENND6A, DENND6B, DENR, DEPDC1, DEPDC1B, DEPDC4, DEPDC5, DEPDC7, DEPP1, DEPTOR, DERA, DERL1, DERL2, DERL3, DERPC, DES,
DESI1, DESI2, DET1, DEUP1, DEXI, DFFA, DFFB, DGAT1, DGAT2, DGCR2, DGCR6L, DGCR8, DGKA, DGKE, DGKG, DGKH, DGKI, DGKK, DGKQ, DGKZ, DGLUCY, DGUOK, DHCR24, DHCR7, DHDDS,
DHDH, DHFR, DHFR2, DHODH, DHPS, DHRS1, DHRS11, DHRS12, DHRS13, DHRS3, DHRS4, DHRS4L2, DHRS7, DHTKD1, DHX15, DHX16, DHX29, DHX30, DHX32, DHX33, DHX34, DHX35, DHX36, DHX37, DHX38,
DHX40, DHX57, DHX8, DHX9, DIABLO, DIAPH1, DIAPH2, DIAPH3, DICER1, DIDO1, DIMT1, DIO1, DIO2, DIO3, DIP2A, DIP2B, DIP2C, DIPK1A, DIPK1B, DIPK2A, DIRAS2, DIS3, DIS3L, DIS3L2, DISC1,
DISP1, DISP2, DISP3, DIXDC1, DKC1, DKFZp434P228, DKK1, DKK4, DKKL1, DLAT, DLC1, DLD, DLEU1, DLEU7, DLG1, DLG2, DLG3, DLG4, DLG5, DLGAP1, DLGAP3, DLGAP4, DLGAP5, DLL1, DLL3,
DLL4, DLST, DLX1, DLX2, DLX3, DLX4, DLX5, DLX6, DMAC2, DMAC2L, DMAP1, DMC1, DMD, DMGDH, DMKN, DMRT1, DMRT2, DMRT3, DMRTA1, DMRTA2, DMTF1, DMTN, DMWD, DMXL1, DMXL2,
DNA2, DNAAF1, DNAAF10, DNAAF11, DNAAF19, DNAAF3, DNAAF4, DNAAF5, DNAAF6, DNAAF8, DNAAF9, DNAH1, DNAH10, DNAH11, DNAH12, DNAH14, DNAH2, DNAH3, DNAH5, DNAH6, DNAH7, DNAH8, DNAH9, DNAI1, DNAI3,
DNAI4, DNAI7, DNAJA1, DNAJA2, DNAJA3, DNAJB1, DNAJB11, DNAJB12, DNAJB13, DNAJB14, DNAJB2, DNAJB4, DNAJB5, DNAJB6, DNAJB9, DNAJC1, DNAJC10, DNAJC11, DNAJC12, DNAJC13, DNAJC14, DNAJC15, DNAJC16, DNAJC17, DNAJC18,
DNAJC19, DNAJC2, DNAJC21, DNAJC22, DNAJC24, DNAJC25, DNAJC25-GNG10, DNAJC27, DNAJC28, DNAJC3, DNAJC30, DNAJC4, DNAJC5, DNAJC6, DNAJC7, DNAJC8, DNAJC9, DNAL1, DNAL4, DNASE1, DNASE1L1, DNASE2, DNER, DNHD1, DNLZ,
DNM1, DNM1L, DNM2, DNM3, DNMBP, DNMT1, DNMT3A, DNMT3B, DNMT3L, DNPEP, DNPH1, DNTTIP1, DNTTIP2, DOC2A, DOCK1, DOCK10, DOCK11, DOCK2, DOCK3, DOCK4, DOCK5, DOCK7, DOCK8, DOCK8-AS1, DOCK9,
DOHH, DOK1, DOK4, DOK5, DOK6, DOLK, DOLPP1, DONSON, DOP1A, DOP1B, DORIP1, DOT1L, DPAGT1, DPCD, DPEP1, DPF1, DPF2, DPF3, DPH1, DPH2, DPH3, DPH5, DPH6, DPH7, DPM1,
DPM2, DPM3, DPP10, DPP3, DPP4, DPP6, DPP8, DPP9, DPPA2, DPPA3, DPPA4, DPY19L1, DPY19L3, DPY19L4, DPY30, DPYD, DPYSL2, DPYSL3, DPYSL4, DPYSL5, DQX1, DR1, DRAM1, DRAM2, DRAP1,
DRAXIN, DRC10, DRC11, DRC2, DRC3, DRC4, DRC5, DRC7, DRC8, DRC9, DRD1, DRD2, DRD4, DRG1, DRG2, DRGX, DROSHA, DSC2, DSC3, DSCAM, DSCAML1, DSCC1, DSE, DSEL, DSG2,
DSN1, DSP, DST, DSTN, DSTYK, DTD1, DTD2, DTHD1, DTL, DTNA, DTNB, DTNBP1, DTWD1, DTWD2, DTX1, DTX3, DTX3L, DTX4, DTYMK, DUOX1, DUOX2, DUOXA1, DUS1L, DUS2, DUS3L,
DUSP1, DUSP10, DUSP11, DUSP12, DUSP13B, DUSP14, DUSP15, DUSP16, DUSP18, DUSP19, DUSP2, DUSP23, DUSP26, DUSP28, DUSP3, DUSP4, DUSP5, DUSP6, DUSP7, DUSP8, DUT, DVL1, DVL2, DVL3, DXO,
DYDC1, DYM, DYNC1H1, DYNC1I1, DYNC1I2, DYNC1LI1, DYNC1LI2, DYNC2H1, DYNC2I1, DYNC2I2, DYNLL1, DYNLL2, DYNLRB1, DYNLRB2, DYNLT1, DYNLT2, DYNLT2B, DYNLT3, DYNLT4, DYNLT5, DYRK1A, DYRK1B, DYRK2, DYRK3, DYRK4,
DYSF, DZANK1, DZIP1, DZIP1L, DZIP3, E2F1, E2F2, E2F3, E2F4, E2F5, E2F6, E2F7, E2F8, E4F1, EAF2, EAPP, EARS2, EBAG9, EBF1, EBF2, EBF3, EBF4, EBNA1BP2, EBP, EBPL,
ECD, ECE1, ECE2, ECH1, ECHDC1, ECHDC2, ECHDC3, ECI1, ECI2, ECSIT, ECT2, ECT2L, EDA, EDA2R, EDC3, EDC4, EDEM1, EDEM2, EDEM3, EDF1, EDIL3, EDN1, EDN3, EDNRA, EDNRB,
EDRF1, EEA1, EED, EEF1A1, EEF1AKMT1, EEF1AKMT2, EEF1AKMT3, EEF1AKMT4, EEF1AKMT4-ECE2, EEF1B2, EEF1D, EEF1E1, EEF1E1-BLOC1S5, EEF2, EEF2K, EEFSEC, EEIG1, EEIG2, EEPD1, EFCAB10, EFCAB11, EFCAB12, EFCAB14, EFCAB5, EFCAB6
